TG(24:1(15Z)/22:2(13Z,16Z)/24:1(15Z))
Homo sapiens, Harmonizome dataset HMDB Metabolites of Enzymes

Link: http://www.hmdb.ca/metabolites/HMDB52237
Set type: metabolite
Association: protein-metabolite associations by manual literature curation
Measurement: association by literature curation

Genes (34):
APOA1, APOA4, APOA5, APOB, APOC3, APOE, CD36, CEL, CES1, CETP, CPT1A, CPT1B, CPT2, DGAT1, DGAT2, LIPA, LIPC, LIPE, LIPF, LIPG, LPL, MGLL, MOGAT1, MOGAT2, MOGAT3,
MTTP, P4HB, PLB1, PNLIP, PNLIPRP1, PNLIPRP2, PNPLA3, PNPLA4, SLC27A1
